Relations of Homo sapiens CD63 in curated interaction databases, through Pathway Commons

CD63 interacts with ABCC4 (BioGRID) [PMID 33961781]; ABHD14A (BioGRID) [PMID 33961781]; ADAM10 (IntAct) [PMID 26686862]; ALG11 (BioGRID) [PMID 33961781]; ALG13 (BioGRID) [PMID 33961781]; ALG14 (BioGRID) [PMID 33961781]; ANGEL1 (BioGRID) [PMID 33961781]; AP4M1 (HPRD) [PMID 10436028]; ATP6V1A (IntAct) [PMID 21674799]; ATP6V1B1 (BioGRID) [PMID 21674799]; BRI3BP (BioGRID) [PMID 33961781]; CACNG6 (BioGRID) [PMID 33961781]; CANX (BioGRID) [PMID 35271311]; CD81 (IntAct/BioGRID/HPRD) [PMID 8630057, 9360995, 12036870, 16533950, 32900848]; CD82 (BioGRID/HPRD) [PMID 9759843]; CD9 (IntAct/BioGRID/HPRD) [PMID 8630057, 12036870, 23289620, 35220892]; CDS1 (BioGRID) [PMID 33961781]; CERS2 (BioGRID) [PMID 33961781]; CLGN (BioGRID) [PMID 33961781]; CYP2A13 (BioGRID) [PMID 33961781]; DOLK (BioGRID) [PMID 33961781]; ESRRA (IntAct) [PMID 15883644]; F2 (BIND) [PMID 1920434]; F2RL1 (IntAct/BioGRID) [PMID 28298427]; FADS1 (BioGRID) [PMID 33961781].
CD63 interacts with FAM210A (BioGRID) [PMID 33961781]; FAM210B (BioGRID) [PMID 33961781]; FAM241B (BioGRID) [PMID 33961781]; FITM2 (BioGRID) [PMID 33961781]; FPR2 (BioGRID) [PMID 33961781]; GABARAP (BioGRID) [PMID 35220892]; GHDC (BioGRID) [PMID 33961781]; GLP1R (BioGRID) [PMID 28597972]; GPD2 (BioGRID) [PMID 33961781]; GPRC5B (BioGRID) [PMID 33961781]; HLA-DMB (BioGRID/HPRD) [PMID 9759843]; HLA-DOB (BioGRID) [PMID 9759843]; HLA-DRA (BioGRID/HPRD) [PMID 9759843]; HLCS (BioGRID) [PMID 33961781]; HSDL1 (BioGRID) [PMID 33961781]; HSPA1A (BioGRID) [PMID 32687490]; HSPA1B (BioGRID) [PMID 32687490]; HSPA7 (BioGRID) [PMID 32687490]; HSPA8 (BioGRID) [PMID 32687490]; HVCN1 (BioGRID) [PMID 33961781]; ITGA3 (HPRD) [PMID 9360995]; ITGA4 (HPRD) [PMID 8757325]; ITGA6 (HPRD) [PMID 7629079, 9360995]; ITGAM (HPRD) [PMID 8871662]; ITGB1 (IntAct/BioGRID/HPRD) [PMID 8630057, 8757325, 9360995, 12175627, 16917503, 24635319].
CD63 interacts with ITGB2 (HPRD) [PMID 8871662]; ITPRIPL1 (BioGRID) [PMID 33961781]; KDSR (BioGRID) [PMID 33961781]; KIT (BioGRID/HPRD) [PMID 12036870]; LAPTM5 (BioGRID) [PMID 33961781]; LCLAT1 (BioGRID) [PMID 33961781]; LGALS3 (IntAct/BioGRID) [PMID 26186194, 28514442, 33961781]; LGALS8 (IntAct/BioGRID) [PMID 26186194, 28514442, 33961781]; LGALS9 (IntAct/BioGRID) [PMID 26186194, 28514442, 33961781]; LGALS9C (BioGRID) [PMID 33961781]; LMAN2L (BioGRID) [PMID 33961781]; LPCAT3 (BioGRID) [PMID 33961781]; MAP1LC3B (BioGRID) [PMID 35220892]; MBLAC2 (BioGRID) [PMID 33961781]; MFSD4A (BioGRID) [PMID 33961781]; PI4K2A (HPRD) [PMID 9006891]; PI4KA (HPRD) [PMID 9360995]; PLSCR1 (BioGRID) [PMID 33961781]; PODXL2 (BioGRID) [PMID 33961781]; POR (BioGRID) [PMID 33961781]; PROM1 (IntAct) [PMID 23084749]; PTGFRN (BioGRID/HPRD) [PMID 11278880]; RAB35 (BioGRID) [PMID 33961781]; REEP4 (BioGRID) [PMID 33961781]; REEP6 (BioGRID) [PMID 33961781].
CD63 interacts with RETREG3 (IntAct/BioGRID) [PMID 26186194, 28514442, 33961781]; RNF13 (BioGRID) [PMID 19292867, 26186194, 33961781]; RTN2 (BioGRID) [PMID 33961781]; SDC1 (BioGRID) [PMID 22660413]; SDCBP (BioGRID) [PMID 22660413, 35220892]; SIGMAR1 (BioGRID) [PMID 33961781]; SLC22A1 (BioGRID) [PMID 31318583]; SLC22A2 (BioGRID) [PMID 31318583]; SLC27A4 (BioGRID) [PMID 33961781]; SLC5A1 (BioGRID) [PMID 33961781]; SLC5A9 (BioGRID) [PMID 33961781]; SRC (IntAct) [PMID 18211905]; SRF (BioGRID) [PMID 9271374]; STARD3NL (BioGRID) [PMID 33961781]; SYT1 (BioGRID) [PMID 33961781]; TIMP1 (IntAct/BioGRID/HPRD) [PMID 16917503, 24635319, 28030805, 29523123]; TM4SF18 (BioGRID) [PMID 33961781]; TMEM192 (BioGRID) [PMID 33545068]; TMEM208 (BioGRID) [PMID 33961781]; TMEM43 (BioGRID) [PMID 33961781]; TMEM47 (BioGRID) [PMID 33961781]; TMEM68 (BioGRID) [PMID 33961781]; TMEM80 (IntAct/BioGRID) [PMID 32296183]; TMT1A (BioGRID) [PMID 33961781]; TRAF2 (IntAct) [PMID 21527913].
CD63 interacts with TRIM67 (BioGRID) [PMID 36215168]; TSC1 (IntAct) [PMID 17355907]; TSG101 (BioGRID) [PMID 35220892]; TSPAN15 (BioGRID) [PMID 33961781]; TSPAN2 (IntAct/BioGRID) [PMID 28514442, 33961781]; TSPAN3 (BioGRID) [PMID 26186194]; TSPAN31 (BioGRID) [PMID 33961781]; TVP23C (BioGRID) [PMID 33961781]; UBE2J1 (BioGRID) [PMID 33961781]; UBQLN2 (BioGRID) [PMID 30442662]; VKORC1 (BioGRID) [PMID 21103663]; WLS (IntAct/BioGRID) [PMID 28734904, 31286866, 33961781]; YIPF3 (BioGRID) [PMID 33961781]; YIPF5 (BioGRID) [PMID 33961781]; ZDHHC20 (BioGRID) [PMID 33961781]; ZDHHC6 (BioGRID) [PMID 33961781].
CD63 is in a complex with ITGA3 (CORUM) [PMID 9360995]; ITGA4 (CORUM) [PMID 8757325]; ITGAM (CORUM) [PMID 8871662]; ITGB1 (CORUM) [PMID 8757325, 9360995]; ITGB2 (CORUM) [PMID 8871662].